KIF14 (Homo sapiens): relations recorded in curated interaction databases (part 1 of 2)

KIF14 interacts with AAR2 (BioGRID) [PMID 31586073]; AARS1 (BioGRID) [PMID 31586073]; AATK (IntAct/BioGRID) [PMID 35384245]; ABCA2 (BioGRID) [PMID 31586073]; ABCC8 (BioGRID) [PMID 31586073]; ABCD1 (BioGRID) [PMID 31586073]; ABCD3 (BioGRID) [PMID 31586073]; ABCF1 (BioGRID) [PMID 31586073]; ABCF3 (BioGRID) [PMID 31586073]; ABCG2 (BioGRID) [PMID 31586073]; ABHD6 (BioGRID) [PMID 31586073]; ABLIM1 (BioGRID) [PMID 31586073]; ABT1 (BioGRID) [PMID 31586073]; ABTB2 (BioGRID) [PMID 31586073]; ACAD11 (BioGRID) [PMID 31586073]; ACADM (BioGRID) [PMID 31586073]; ACADVL (BioGRID) [PMID 31586073]; ACAT1 (BioGRID) [PMID 31586073]; ACBD3 (BioGRID) [PMID 31586073]; ACBD5 (BioGRID) [PMID 31586073]; ACIN1 (BioGRID) [PMID 31586073]; ACLY (BioGRID) [PMID 31586073]; ACO2 (BioGRID) [PMID 31586073]; ACSL3 (BioGRID) [PMID 31586073]; ACSL4 (BioGRID) [PMID 31586073].
KIF14 interacts with ACTB (BioGRID) [PMID 34079125]; ACTC1 (BioGRID) [PMID 31586073]; ACTL6A (BioGRID) [PMID 31586073]; ACTN1 (BioGRID) [PMID 31586073]; ACTN2 (BioGRID) [PMID 31586073]; ACTN3 (BioGRID) [PMID 31586073]; ACTN4 (BioGRID) [PMID 31586073]; ACTR2 (BioGRID) [PMID 31586073]; ACTR3 (BioGRID) [PMID 31586073, 34079125]; ADAMTSL4 (BioGRID) [PMID 31586073]; ADAR (BioGRID) [PMID 31586073]; ADGRF3 (BioGRID) [PMID 31586073]; ADNP (BioGRID) [PMID 31586073]; ADPGK (BioGRID) [PMID 31586073]; AFAP1 (BioGRID) [PMID 31586073]; AFDN (BioGRID) [PMID 34079125]; AFF4 (BioGRID) [PMID 31586073]; AFG2B (BioGRID) [PMID 31586073]; AFG3L2 (BioGRID) [PMID 31586073]; AGO1 (BioGRID) [PMID 31586073]; AGO2 (BioGRID) [PMID 31586073]; AGO3 (BioGRID) [PMID 31586073]; AGO4 (BioGRID) [PMID 31586073]; AGRN (BioGRID) [PMID 29872149]; AHCTF1 (BioGRID) [PMID 31586073].
KIF14 interacts with AHNAK (BioGRID) [PMID 31586073]; AHNAK2 (BioGRID) [PMID 31586073]; AHR (BioGRID) [PMID 31586073]; AIFM1 (BioGRID) [PMID 31586073]; AIMP2 (BioGRID) [PMID 31586073]; AIRIM (BioGRID) [PMID 31586073]; AKAP11 (BioGRID) [PMID 31586073]; AKAP8 (BioGRID) [PMID 31586073]; AKAP8L (BioGRID) [PMID 31586073]; AKAP9 (BioGRID) [PMID 31586073]; ALAS1 (BioGRID) [PMID 31586073]; ALB (BioGRID) [PMID 31586073]; ALDH18A1 (BioGRID) [PMID 31586073]; ALDH3A2 (BioGRID) [PMID 31586073]; ALDH7A1 (BioGRID) [PMID 31586073]; ALK (BioGRID) [PMID 31586073]; ALMS1 (BioGRID) [PMID 31586073]; ALPG (BioGRID) [PMID 31586073]; ALPI (BioGRID) [PMID 31586073]; ALPP (BioGRID) [PMID 31586073]; ALYREF (BioGRID) [PMID 31586073]; AMBRA1 (BioGRID) [PMID 31586073]; AMOT (BioGRID) [PMID 34079125]; AMOTL1 (BioGRID) [PMID 31586073]; AMOTL2 (BioGRID) [PMID 31586073].
KIF14 interacts with ANAPC2 (BioGRID) [PMID 34079125]; ANKDD1B (BioGRID) [PMID 31586073]; ANLN (BioGRID) [PMID 31586073]; ANO2 (BioGRID) [PMID 31586073]; ANTXR1 (BioGRID) [PMID 31586073]; ANXA13 (BioGRID) [PMID 31586073]; ANXA2 (BioGRID) [PMID 31586073]; AP1B1 (BioGRID) [PMID 31586073]; AP2A1 (BioGRID) [PMID 31586073]; AP2A2 (BioGRID) [PMID 31586073]; AP2B1 (BioGRID) [PMID 31586073]; AP2M1 (BioGRID) [PMID 31586073]; AP2S1 (BioGRID) [PMID 31586073]; AP3B1 (BioGRID) [PMID 31586073]; AP3B2 (BioGRID) [PMID 31586073]; APBA1 (BioGRID) [PMID 33961781]; APC (BioGRID) [PMID 31586073]; ARAP2 (BioGRID) [PMID 31586073]; ARF3 (BioGRID) [PMID 31586073]; ARF4 (BioGRID) [PMID 31586073]; ARFIP1 (BioGRID) [PMID 31586073]; ARGLU1 (BioGRID) [PMID 31586073]; ARHGAP11A (BioGRID) [PMID 31586073]; ARHGDIA (BioGRID) [PMID 31586073]; ARHGEF15 (BioGRID) [PMID 31586073].
KIF14 interacts with ARHGEF17 (BioGRID) [PMID 31586073]; ARHGEF2 (BioGRID) [PMID 29089450, 31586073]; ARID5B (BioGRID) [PMID 31586073]; ARL1 (BioGRID) [PMID 31586073]; ARL6IP4 (BioGRID) [PMID 31586073]; ARMC6 (BioGRID) [PMID 31586073]; ARPC1B (BioGRID) [PMID 31586073]; ARPC2 (BioGRID) [PMID 31586073]; ARPC3 (BioGRID) [PMID 31586073]; ARPC4 (BioGRID) [PMID 31586073]; ARPC5L (BioGRID) [PMID 31586073]; ASH2L (BioGRID) [PMID 33961781]; ASPM (BioGRID) [PMID 31586073]; ATAD3A (BioGRID) [PMID 31586073]; ATAD3B (BioGRID) [PMID 31586073]; ATAD3C (BioGRID) [PMID 31586073]; ATF1 (BioGRID) [PMID 31586073]; ATG16L1 (BioGRID) [PMID 37689310]; ATP1A1 (BioGRID) [PMID 31586073]; ATP1A3 (BioGRID) [PMID 31586073]; ATP2A1 (BioGRID) [PMID 31586073]; ATP2A2 (BioGRID) [PMID 31586073]; ATP2B1 (BioGRID) [PMID 31586073]; ATP5F1A (BioGRID) [PMID 31586073]; ATP5F1B (BioGRID) [PMID 31586073].
KIF14 interacts with ATP5F1C (BioGRID) [PMID 31586073]; ATP5ME (IntAct/BioGRID) [PMID 26496610]; ATP5MK (BioGRID) [PMID 31586073]; ATP5PO (BioGRID) [PMID 31586073]; ATP6AP2 (BioGRID) [PMID 31586073]; ATP6V0A1 (BioGRID) [PMID 31586073]; ATP6V0D1 (BioGRID) [PMID 31586073]; ATR (BioGRID) [PMID 31586073]; ATXN2L (BioGRID) [PMID 31586073]; AUP1 (BioGRID) [PMID 31586073]; AURKB (BioGRID) [PMID 31586073]; AVL9 (BioGRID) [PMID 31586073]; AZGP1 (BioGRID) [PMID 31586073]; BAG2 (BioGRID) [PMID 31586073]; BAG3 (BioGRID) [PMID 31586073]; BANF1 (BioGRID) [PMID 31586073]; BASP1 (BioGRID) [PMID 31586073]; BAZ1B (BioGRID) [PMID 31586073]; BCAM (BioGRID) [PMID 31586073]; BCAR1 (BioGRID) [PMID 31586073]; BCAR3 (BioGRID) [PMID 31586073]; BCKDHA (BioGRID) [PMID 31586073]; BCLAF1 (BioGRID) [PMID 31586073]; BDP1 (BioGRID) [PMID 31586073]; BFSP2 (BioGRID) [PMID 31586073].
KIF14 interacts with BICD1 (BioGRID) [PMID 28718761]; BIRC5 (BioGRID) [PMID 31586073]; BLM (BioGRID) [PMID 31586073]; BMP2K (BioGRID) [PMID 31586073]; BMS1 (BioGRID) [PMID 31586073]; BNIP3 (BioGRID) [PMID 31586073]; BRAF (BioGRID) [PMID 31586073]; BRD3 (BioGRID) [PMID 31586073]; BRD8 (BioGRID) [PMID 31586073]; BRF1 (BioGRID) [PMID 31586073]; BRIX1 (BioGRID) [PMID 31586073]; BST2 (BioGRID) [PMID 31586073]; BTK (BioGRID) [PMID 31586073]; BTNL9 (BioGRID) [PMID 33961781]; BUB3 (BioGRID) [PMID 31586073]; BUD13 (BioGRID) [PMID 31586073]; BYSL (BioGRID) [PMID 31586073]; C19orf38 (BioGRID) [PMID 33961781]; C1QBP (BioGRID) [PMID 31586073]; C1orf226 (BioGRID) [PMID 31586073]; C2CD5 (BioGRID) [PMID 31586073]; C3orf18 (BioGRID) [PMID 33961781]; C4BPA (BioGRID) [PMID 31586073]; C4BPB (BioGRID) [PMID 31586073]; C6orf62 (BioGRID) [PMID 31586073].
KIF14 interacts with CA14 (IntAct/BioGRID) [PMID 26186194, 28514442, 33961781]; CABIN1 (BioGRID) [PMID 31586073]; CACNA1I (BioGRID) [PMID 31586073]; CACTIN (BioGRID) [PMID 31586073]; CACYBP (BioGRID) [PMID 31586073]; CALM1 (BioGRID) [PMID 31586073]; CALM2 (BioGRID) [PMID 31586073]; CALM3 (BioGRID) [PMID 31586073]; CAMSAP2 (BioGRID) [PMID 34079125]; CANX (BioGRID) [PMID 31586073]; CAP1 (BioGRID) [PMID 31586073]; CAPRIN1 (BioGRID) [PMID 31586073]; CAPZA1 (BioGRID) [PMID 31586073]; CAPZA2 (BioGRID) [PMID 31586073]; CAPZB (BioGRID) [PMID 31586073]; CARM1 (BioGRID) [PMID 31586073]; CAV1 (BioGRID) [PMID 31586073]; CAVIN1 (BioGRID) [PMID 31586073]; CAVIN3 (BioGRID) [PMID 31586073]; CBS (BioGRID) [PMID 31586073]; CBX1 (BioGRID) [PMID 31586073]; CBX3 (BioGRID) [PMID 31586073]; CBX5 (BioGRID) [PMID 31586073]; CBX8 (BioGRID) [PMID 31586073]; CCDC115 (BioGRID) [PMID 31586073].
KIF14 interacts with CCDC127 (BioGRID) [PMID 31586073]; CCDC14 (IntAct/BioGRID) [PMID 26496610]; CCDC160 (BioGRID) [PMID 31586073]; CCDC185 (BioGRID) [PMID 31586073]; CCDC25 (BioGRID) [PMID 31586073]; CCDC57 (BioGRID) [PMID 31586073]; CCDC86 (BioGRID) [PMID 31586073]; CCDC89 (IntAct/BioGRID) [PMID 28514442, 33961781]; CCNE2 (BioGRID) [PMID 31586073]; CCNF (BioGRID) [PMID 36114006]; CCNT1 (BioGRID) [PMID 31586073]; CCP110 (IntAct) [PMID 35709258]; CCR7 (BioGRID) [PMID 31586073]; CCT3 (BioGRID) [PMID 31586073]; CCT4 (BioGRID) [PMID 31586073]; CCT5 (BioGRID) [PMID 31586073]; CCT6A (BioGRID) [PMID 31586073]; CCT7 (BioGRID) [PMID 31586073]; CCT8 (BioGRID) [PMID 31586073]; CD109 (BioGRID) [PMID 31586073]; CD274 (BioGRID) [PMID 26186194]; CD2AP (BioGRID) [PMID 31586073]; CD2BP2 (BioGRID) [PMID 31586073]; CD300A (BioGRID) [PMID 31586073]; CD40 (BioGRID) [PMID 33961781].
KIF14 interacts with CD44 (BioGRID) [PMID 31586073]; CD55 (BioGRID) [PMID 31586073]; CD59 (BioGRID) [PMID 31586073]; CD68 (IntAct/BioGRID) [PMID 26186194, 28514442, 33961781]; CDC23 (BioGRID) [PMID 31586073]; CDC42 (BioGRID) [PMID 31871319]; CDC42EP1 (BioGRID) [PMID 31586073]; CDC5L (BioGRID) [PMID 31586073]; CDCA5 (BioGRID) [PMID 31586073]; CDCA8 (BioGRID) [PMID 31586073]; CDH19 (BioGRID) [PMID 31586073]; CDH9 (BioGRID) [PMID 31586073]; CDK1 (BioGRID) [PMID 31586073]; CDK14 (BioGRID) [PMID 31586073]; CDK16 (BioGRID) [PMID 31586073]; CDK5RAP2 (BioGRID) [PMID 31586073]; CDK9 (BioGRID) [PMID 31586073]; CDKL2 (IntAct/BioGRID) [PMID 32707033]; CDKN2A (BioGRID) [PMID 31586073]; CDKN2AIP (BioGRID) [PMID 31586073]; CENPB (BioGRID) [PMID 31586073]; CENPF (BioGRID) [PMID 31586073]; CENPJ (IntAct/BioGRID) [PMID 24613305, 26638075]; CENPV (BioGRID) [PMID 31586073]; CEP104 (IntAct/BioGRID) [PMID 26638075].
KIF14 interacts with CEP120 (IntAct/BioGRID) [PMID 26638075]; CEP128 (IntAct/BioGRID) [PMID 26638075]; CEP135 (IntAct/BioGRID) [PMID 26638075, 31586073, 34079125, 35709258]; CEP152 (IntAct/BioGRID) [PMID 26638075]; CEP162 (IntAct/BioGRID) [PMID 26638075]; CEP170 (BioGRID) [PMID 31586073]; CEP290 (IntAct/BioGRID) [PMID 26638075]; CEP55 (BioGRID) [PMID 31586073]; CEP63 (IntAct/BioGRID) [PMID 26638075]; CEP83 (BioGRID) [PMID 31586073]; CEP89 (IntAct/BioGRID) [PMID 26638075]; CFAP20 (BioGRID) [PMID 31586073]; CFL1 (BioGRID) [PMID 31586073]; CFL2 (BioGRID) [PMID 31586073]; CFTR (IntAct) [PMID 36012204]; CGAS (BioGRID) [PMID 31586073]; CGN (BioGRID) [PMID 31586073]; CHAF1A (BioGRID) [PMID 31586073]; CHAMP1 (BioGRID) [PMID 31586073]; CHCHD3 (BioGRID) [PMID 31586073]; CHCHD6 (BioGRID) [PMID 31586073]; CHD7 (BioGRID) [PMID 31586073]; CHERP (BioGRID) [PMID 31586073]; CHMP4B (BioGRID) [PMID 31586073]; CHTOP (BioGRID) [PMID 31586073].
KIF14 interacts with CISD1 (BioGRID) [PMID 31586073]; CIT (BioGRID) [PMID 31586073]; CKAP4 (BioGRID) [PMID 31586073]; CLGN (BioGRID) [PMID 31586073]; CLIC1 (BioGRID) [PMID 31586073]; CLIC2 (BioGRID) [PMID 31586073]; CLINT1 (BioGRID) [PMID 31586073]; CLK1 (BioGRID) [PMID 26167880]; CLMP (IntAct/BioGRID) [PMID 28514442, 33961781]; CLPX (BioGRID) [PMID 31586073]; CLTA (BioGRID) [PMID 31586073]; CLTC (BioGRID) [PMID 31586073]; CLTCL1 (BioGRID) [PMID 31586073]; CMYA5 (BioGRID) [PMID 31586073]; CNN3 (BioGRID) [PMID 31586073]; CNOT1 (BioGRID) [PMID 31586073]; CNP (BioGRID) [PMID 31586073]; CNTNAP4 (BioGRID) [PMID 31586073]; CNTRL (IntAct/BioGRID) [PMID 26638075, 31586073]; CNTROB (IntAct/BioGRID) [PMID 26638075]; COBL (BioGRID) [PMID 31586073]; COIL (BioGRID) [PMID 31586073]; COL5A1 (BioGRID) [PMID 31586073]; COL5A2 (BioGRID) [PMID 31586073]; COLEC12 (BioGRID) [PMID 31586073].
KIF14 interacts with COLGALT1 (BioGRID) [PMID 31586073]; COMMD4 (BioGRID) [PMID 31586073]; COMT (BioGRID) [PMID 31586073]; COPA (BioGRID) [PMID 31586073]; COPB1 (BioGRID) [PMID 31586073]; COPB2 (BioGRID) [PMID 31586073]; COPE (BioGRID) [PMID 31586073]; COPG1 (BioGRID) [PMID 31586073]; CORO1A (BioGRID) [PMID 31586073]; CORO1B (BioGRID) [PMID 31586073]; CORO1C (BioGRID) [PMID 31586073]; COX4I1 (BioGRID) [PMID 31586073]; COX5A (BioGRID) [PMID 31586073]; CPEB2 (BioGRID) [PMID 31586073]; CPEB4 (BioGRID) [PMID 31586073]; CPM (BioGRID) [PMID 31586073]; CPNE3 (BioGRID) [PMID 31586073]; CPS1 (BioGRID) [PMID 31586073]; CPSF1 (BioGRID) [PMID 31586073]; CPSF2 (BioGRID) [PMID 31586073]; CPSF3 (BioGRID) [PMID 31586073]; CPSF7 (BioGRID) [PMID 31586073]; CPT1A (BioGRID) [PMID 31586073]; CRKL (BioGRID) [PMID 31586073]; CRTAP (BioGRID) [PMID 31586073].
KIF14 interacts with CRTC3 (BioGRID) [PMID 31586073]; CRYZ (BioGRID) [PMID 31586073]; CSDE1 (BioGRID) [PMID 31586073]; CSE1L (BioGRID) [PMID 31586073]; CSNK1A1 (BioGRID) [PMID 31586073]; CSNK1A1L (BioGRID) [PMID 31586073]; CSNK1D (BioGRID) [PMID 31586073]; CSNK1E (BioGRID) [PMID 31586073]; CSNK1G3 (BioGRID) [PMID 31586073]; CSNK2A2 (BioGRID) [PMID 31586073]; CSNK2A3 (BioGRID) [PMID 31586073]; CSTF1 (BioGRID) [PMID 31586073]; CSTF2 (BioGRID) [PMID 31586073]; CSTF3 (BioGRID) [PMID 31586073]; CTAG2 (BioGRID) [PMID 31586073]; CTDP1 (BioGRID) [PMID 31586073]; CTDSPL2 (BioGRID) [PMID 31586073]; CTHRC1 (BioGRID) [PMID 31586073]; CTNNA1 (BioGRID) [PMID 34079125]; CTNNB1 (BioGRID) [PMID 31586073]; CTNND1 (BioGRID) [PMID 31586073]; CTSA (BioGRID) [PMID 31586073]; CTTN (BioGRID) [PMID 31586073]; CUL3 (BioGRID) [PMID 31586073]; CUL4A (BioGRID) [PMID 31586073].
KIF14 interacts with CWC22 (BioGRID) [PMID 31586073]; CWC25 (BioGRID) [PMID 31586073]; CWF19L2 (BioGRID) [PMID 31586073]; CXADR (BioGRID) [PMID 34079125]; CYB5R3 (BioGRID) [PMID 31586073]; CYBRD1 (BioGRID) [PMID 31586073]; CYP11B1 (BioGRID) [PMID 31586073]; CYTH1 (BioGRID) [PMID 31586073]; CYTH3 (BioGRID) [PMID 31586073]; DAAM1 (BioGRID) [PMID 31586073]; DAB2 (BioGRID) [PMID 31586073]; DAPK3 (BioGRID) [PMID 31586073]; DARS1 (BioGRID) [PMID 31586073]; DARS2 (BioGRID) [PMID 31586073]; DAZAP1 (BioGRID) [PMID 31586073]; DBN1 (BioGRID) [PMID 31586073]; DBX2 (BioGRID) [PMID 31586073]; DCAF7 (BioGRID) [PMID 31586073]; DCTN1 (IntAct/BioGRID) [PMID 26638075, 31586073, 34079125]; DCUN1D3 (BioGRID) [PMID 31586073]; DDA1 (BioGRID) [PMID 31586073]; DDB1 (BioGRID) [PMID 31586073]; DDRGK1 (BioGRID) [PMID 32807901]; DDX1 (BioGRID) [PMID 31586073]; DDX17 (BioGRID) [PMID 31586073].
KIF14 interacts with DDX18 (BioGRID) [PMID 31586073]; DDX20 (BioGRID) [PMID 31586073]; DDX21 (BioGRID) [PMID 31586073]; DDX23 (BioGRID) [PMID 31586073]; DDX24 (BioGRID) [PMID 31586073]; DDX28 (BioGRID) [PMID 31586073]; DDX4 (BioGRID) [PMID 31586073]; DDX41 (BioGRID) [PMID 31586073]; DDX46 (BioGRID) [PMID 31586073]; DDX47 (BioGRID) [PMID 31586073]; DDX5 (BioGRID) [PMID 31586073]; DDX50 (BioGRID) [PMID 31586073]; DDX51 (BioGRID) [PMID 31586073]; DDX54 (BioGRID) [PMID 31586073]; DDX55 (BioGRID) [PMID 31586073]; DDX6 (BioGRID) [PMID 31586073]; DEK (BioGRID) [PMID 31586073]; DENND2B (BioGRID) [PMID 31586073]; DES (BioGRID) [PMID 31586073]; DHCR24 (BioGRID) [PMID 31586073]; DHRS7B (BioGRID) [PMID 31586073]; DHTKD1 (BioGRID) [PMID 31586073]; DHX15 (BioGRID) [PMID 31586073]; DHX30 (BioGRID) [PMID 31586073]; DHX33 (BioGRID) [PMID 31586073].
KIF14 interacts with DHX37 (BioGRID) [PMID 31586073]; DHX40 (BioGRID) [PMID 31586073]; DHX8 (BioGRID) [PMID 31586073]; DHX9 (BioGRID) [PMID 31586073]; DIAPH3 (BioGRID) [PMID 31586073]; DKC1 (BioGRID) [PMID 31586073]; DLAT (BioGRID) [PMID 31586073]; DLG1 (BioGRID) [PMID 31586073]; DLST (BioGRID) [PMID 31586073]; DMAC2 (BioGRID) [PMID 31586073]; DMAP1 (BioGRID) [PMID 31586073]; DMD (BioGRID) [PMID 31586073]; DNAH10 (BioGRID) [PMID 31586073]; DNAH9 (BioGRID) [PMID 31586073]; DNAJA2 (BioGRID) [PMID 31586073]; DNAJB1 (BioGRID) [PMID 31586073]; DNAJB11 (BioGRID) [PMID 31586073]; DNAJB12 (BioGRID) [PMID 31586073]; DNAJB3 (BioGRID) [PMID 31586073]; DNAJB6 (BioGRID) [PMID 31586073]; DNAJC10 (BioGRID) [PMID 31586073]; DNAJC11 (BioGRID) [PMID 31586073]; DNAJC9 (BioGRID) [PMID 31586073]; DNASE1L1 (BioGRID) [PMID 31586073]; DNTTIP2 (BioGRID) [PMID 31586073].
KIF14 interacts with DOCK7 (BioGRID) [PMID 31586073]; DPM1 (BioGRID) [PMID 31586073]; DPYSL5 (BioGRID) [PMID 31586073]; DRG1 (BioGRID) [PMID 31586073]; DSG1 (BioGRID) [PMID 31586073]; DSG2 (BioGRID) [PMID 31586073]; DSP (BioGRID) [PMID 31586073]; DSTN (BioGRID) [PMID 31586073]; DYNC1H1 (BioGRID) [PMID 31586073]; DYNC2H1 (BioGRID) [PMID 31586073]; DYNLL1 (BioGRID) [PMID 31586073]; DYRK1A (BioGRID) [PMID 30979931, 31586073]; ECEL1 (BioGRID) [PMID 31586073]; ECHDC1 (BioGRID) [PMID 31586073]; ECHDC3 (BioGRID) [PMID 31586073]; ECHS1 (BioGRID) [PMID 31586073]; ECT2 (BioGRID) [PMID 31586073]; EDIL3 (BioGRID) [PMID 31586073]; EEA1 (BioGRID) [PMID 31586073]; EEF1G (BioGRID) [PMID 31586073]; EEF2 (BioGRID) [PMID 31586073]; EFCAB14 (BioGRID) [PMID 31586073]; EFHD1 (BioGRID) [PMID 31586073]; EFNA4 (BioGRID) [PMID 33961781]; EFNB1 (BioGRID) [PMID 33961781].
KIF14 interacts with EFNB2 (IntAct/BioGRID) [PMID 26186194, 28514442, 33961781]; EFR3A (BioGRID) [PMID 31586073]; EFR3B (BioGRID) [PMID 31586073]; EFTUD2 (BioGRID) [PMID 31586073]; EGFL7 (BioGRID) [PMID 31586073]; EGFR (BioGRID) [PMID 31586073]; EGLN3 (BioGRID) [PMID 26972000]; EIF2AK4 (BioGRID) [PMID 31586073]; EIF3A (BioGRID) [PMID 31586073]; EIF3CL (BioGRID) [PMID 31586073]; EIF3D (BioGRID) [PMID 31586073]; EIF3E (BioGRID) [PMID 31586073]; EIF3F (BioGRID) [PMID 31586073]; EIF3G (BioGRID) [PMID 31586073]; EIF3H (BioGRID) [PMID 31586073]; EIF3I (BioGRID) [PMID 31586073]; EIF3L (BioGRID) [PMID 31586073]; EIF4A1 (BioGRID) [PMID 31586073]; EIF4A2 (BioGRID) [PMID 31586073]; EIF4A3 (BioGRID) [PMID 31586073]; EIF4G1 (BioGRID) [PMID 31586073]; EIF5AL1 (BioGRID) [PMID 31586073]; EIF5B (BioGRID) [PMID 31586073]; EIF6 (BioGRID) [PMID 31586073]; ELAC2 (BioGRID) [PMID 31586073].
KIF14 interacts with ELAVL1 (BioGRID) [PMID 31586073]; ELOC (BioGRID) [PMID 31586073]; ELP1 (BioGRID) [PMID 31586073]; EME1 (BioGRID) [PMID 31586073]; ENO1 (BioGRID) [PMID 31586073]; ENTR1 (BioGRID) [PMID 29395067, 31586073]; EP300 (BioGRID) [PMID 31586073]; EPB41L2 (BioGRID) [PMID 31586073]; EPB41L4B (BioGRID) [PMID 31586073]; EPHA1 (IntAct/BioGRID) [PMID 28514442, 33961781]; EPPK1 (BioGRID) [PMID 31586073]; EPRS1 (BioGRID) [PMID 31586073]; EPS15 (BioGRID) [PMID 31586073]; EPS15L1 (BioGRID) [PMID 31586073]; ERAL1 (BioGRID) [PMID 31586073]; ERBIN (BioGRID) [PMID 31586073]; ERC1 (BioGRID) [PMID 31586073]; ERGIC1 (BioGRID) [PMID 31586073]; ERH (BioGRID) [PMID 31586073]; ERLIN1 (BioGRID) [PMID 31586073]; ERLIN2 (BioGRID) [PMID 31586073]; ESAM (BioGRID) [PMID 31586073]; ESCO2 (BioGRID) [PMID 31586073]; ESR1 (IntAct/BioGRID) [PMID 31527615]; ESR2 (BioGRID) [PMID 29509190].
KIF14 interacts with ESRP1 (BioGRID) [PMID 31586073]; ETFA (BioGRID) [PMID 31586073]; ETFB (BioGRID) [PMID 31586073]; EXOSC10 (BioGRID) [PMID 31586073]; EXOSC3 (BioGRID) [PMID 31586073]; EXPH5 (BioGRID) [PMID 31586073]; EXT1 (BioGRID) [PMID 31586073]; EYA2 (IntAct/BioGRID) [PMID 27880917]; EZR (BioGRID) [PMID 31586073]; FAM120A (BioGRID) [PMID 31586073]; FAM161B (BioGRID) [PMID 31586073]; FAM184A (BioGRID) [PMID 31586073]; FAM200A (BioGRID) [PMID 31586073]; FAM228B (BioGRID) [PMID 31586073]; FAM81A (BioGRID) [PMID 31586073]; FAM83B (BioGRID) [PMID 31586073]; FAM83D (BioGRID) [PMID 31586073]; FAM83H (BioGRID) [PMID 31586073]; FAM98A (BioGRID) [PMID 31586073]; FAM98B (BioGRID) [PMID 31586073]; FAR1 (BioGRID) [PMID 31586073]; FARP1 (BioGRID) [PMID 31586073]; FASN (BioGRID) [PMID 31586073]; FAXC (BioGRID) [PMID 33961781]; FBL (BioGRID) [PMID 31586073].
KIF14 interacts with FBLL1 (BioGRID) [PMID 31586073]; FBXW8 (BioGRID) [PMID 31343991]; FCGRT (IntAct/BioGRID) [PMID 28514442, 33961781]; FDFT1 (BioGRID) [PMID 31586073]; FDXR (BioGRID) [PMID 31586073]; FEN1 (BioGRID) [PMID 31586073]; FGD4 (BioGRID) [PMID 31586073]; FGD6 (BioGRID) [PMID 31586073]; FGR (BioGRID) [PMID 31586073]; FHAD1 (BioGRID) [PMID 31586073]; FIP1L1 (BioGRID) [PMID 31586073]; FLII (BioGRID) [PMID 31586073]; FLNA (BioGRID) [PMID 31586073]; FLNB (BioGRID) [PMID 31586073]; FLNC (BioGRID) [PMID 31586073]; FLOT1 (BioGRID) [PMID 31586073]; FLOT2 (BioGRID) [PMID 31586073]; FMR1 (BioGRID) [PMID 31586073]; FN3KRP (BioGRID) [PMID 31586073]; FOLR1 (BioGRID) [PMID 31586073]; FRS2 (BioGRID) [PMID 31586073]; FTSJ1 (BioGRID) [PMID 31586073]; FTSJ3 (BioGRID) [PMID 31586073]; FUBP1 (BioGRID) [PMID 31586073]; FUBP3 (BioGRID) [PMID 31586073].
KIF14 interacts with FUS (BioGRID) [PMID 31586073]; FXR1 (BioGRID) [PMID 29395067, 31586073]; FXR2 (BioGRID) [PMID 31586073]; FYN (BioGRID) [PMID 31586073]; FZR1 (BioGRID) [PMID 31586073]; G3BP1 (BioGRID) [PMID 31586073]; G3BP2 (BioGRID) [PMID 31586073]; G6PD (BioGRID) [PMID 31586073]; GADD45GIP1 (BioGRID) [PMID 31586073]; GANAB (BioGRID) [PMID 31586073]; GAPDH (BioGRID) [PMID 31586073]; GAPVD1 (BioGRID) [PMID 31586073]; GAR1 (BioGRID) [PMID 31586073]; GARRE1 (BioGRID) [PMID 31586073]; GART (BioGRID) [PMID 31586073]; GBA3 (BioGRID) [PMID 31586073]; GBF1 (BioGRID) [PMID 31586073]; GCN1 (BioGRID) [PMID 31586073]; GDA (BioGRID) [PMID 31586073]; GEMIN4 (BioGRID) [PMID 31586073]; GEN1 (BioGRID) [PMID 31586073]; GET3 (BioGRID) [PMID 31586073]; GFAP (BioGRID) [PMID 31586073, 34079125]; GFM1 (BioGRID) [PMID 31586073]; GFPT1 (BioGRID) [PMID 31586073].
KIF14 interacts with GIPC1 (BioGRID) [PMID 31586073]; GLB1 (BioGRID) [PMID 31586073]; GLUD1 (BioGRID) [PMID 31586073]; GLYR1 (BioGRID) [PMID 31586073]; GNA11 (BioGRID) [PMID 31586073]; GNA13 (BioGRID) [PMID 31586073]; GNAI1 (BioGRID) [PMID 31586073]; GNAI2 (BioGRID) [PMID 31586073]; GNAI3 (BioGRID) [PMID 31586073]; GNAO1 (BioGRID) [PMID 31586073]; GNAS (BioGRID) [PMID 31586073]; GNAT3 (BioGRID) [PMID 31586073]; GNB1 (BioGRID) [PMID 31586073]; GNB1L (BioGRID) [PMID 31586073]; GNB3 (BioGRID) [PMID 31586073]; GNB4 (BioGRID) [PMID 31586073]; GNG12 (BioGRID) [PMID 31586073]; GNL2 (BioGRID) [PMID 31586073]; GNL3 (BioGRID) [PMID 31586073]; GNL3L (BioGRID) [PMID 31586073]; GOLGA2 (BioGRID) [PMID 31586073]; GOLPH3 (BioGRID) [PMID 31586073]; GORASP1 (BioGRID) [PMID 34079125]; GORASP2 (IntAct/BioGRID) [PMID 28514442, 33961781, 35271311]; GPATCH4 (BioGRID) [PMID 31586073].
KIF14 interacts with GPR37 (BioGRID) [PMID 31586073]; GPRC5A (BioGRID) [PMID 31586073]; GPX8 (BioGRID) [PMID 31586073]; GRAMD1B (BioGRID) [PMID 31586073]; GRSF1 (BioGRID) [PMID 31586073]; GRTP1 (BioGRID) [PMID 31586073]; GRWD1 (BioGRID) [PMID 31586073]; GSC2 (BioGRID) [PMID 31586073]; GSDME (BioGRID) [PMID 31586073]; GSN (BioGRID) [PMID 31586073]; GSTK1 (BioGRID) [PMID 31586073]; GTF2I (BioGRID) [PMID 31586073]; GTF3C2 (BioGRID) [PMID 31586073]; GTF3C4 (BioGRID) [PMID 31586073]; GTPBP4 (BioGRID) [PMID 31586073]; GVQW3 (BioGRID) [PMID 31586073]; GYPA (BioGRID) [PMID 33961781]; H1-2 (BioGRID) [PMID 31586073]; H1-3 (BioGRID) [PMID 31586073]; H1-4 (BioGRID) [PMID 31586073]; H1-5 (BioGRID) [PMID 31586073]; H1-6 (BioGRID) [PMID 31586073]; H2AC11 (BioGRID) [PMID 31586073]; H2AC13 (BioGRID) [PMID 31586073]; H2AC15 (BioGRID) [PMID 31586073].
KIF14 interacts with H2AC16 (BioGRID) [PMID 31586073]; H2AC17 (BioGRID) [PMID 31586073]; H2AC21 (BioGRID) [PMID 31586073]; H2AC4 (BioGRID) [PMID 31586073]; H2AC8 (BioGRID) [PMID 31586073]; H2AX (BioGRID) [PMID 31586073]; H2AZ1 (BioGRID) [PMID 31586073]; H2BC1 (BioGRID) [PMID 31586073]; H2BC11 (BioGRID) [PMID 31586073]; H2BC12 (BioGRID) [PMID 31586073]; H2BC12L (BioGRID) [PMID 31586073]; H2BC13 (BioGRID) [PMID 31586073]; H2BC20P (BioGRID) [PMID 31586073]; H2BC26 (BioGRID) [PMID 31586073]; H3-5 (BioGRID) [PMID 31586073]; H3C13 (BioGRID) [PMID 31586073]; H3C14 (BioGRID) [PMID 31586073]; H3C15 (BioGRID) [PMID 31586073]; H4C1 (BioGRID) [PMID 31586073]; H4C11 (BioGRID) [PMID 31586073]; H4C12 (BioGRID) [PMID 31586073]; H4C13 (BioGRID) [PMID 31586073]; H4C14 (BioGRID) [PMID 31586073]; H4C15 (BioGRID) [PMID 31586073]; H4C16 (BioGRID) [PMID 31586073].
KIF14 interacts with H4C2 (BioGRID) [PMID 31586073]; H4C3 (BioGRID) [PMID 31586073]; H4C4 (BioGRID) [PMID 31586073]; H4C5 (BioGRID) [PMID 31586073]; H4C6 (BioGRID) [PMID 31586073]; H4C8 (BioGRID) [PMID 31586073]; H4C9 (BioGRID) [PMID 31586073]; HADH (BioGRID) [PMID 31586073]; HADHA (BioGRID) [PMID 31586073]; HADHB (BioGRID) [PMID 31586073]; HAGH (BioGRID) [PMID 31586073]; HAUS4 (BioGRID) [PMID 31586073]; HAUS5 (BioGRID) [PMID 31586073]; HCK (BioGRID) [PMID 31586073]; HDAC1 (BioGRID) [PMID 31586073, 34709266]; HDAC2 (BioGRID) [PMID 31586073]; HDAC6 (BioGRID) [PMID 31586073]; HEATR1 (BioGRID) [PMID 31586073]; HELLS (BioGRID) [PMID 31586073]; HELZ (BioGRID) [PMID 31586073]; HELZ2 (BioGRID) [PMID 31586073]; HERC1 (BioGRID) [PMID 31586073]; HEXA (BioGRID) [PMID 31586073]; HIBADH (BioGRID) [PMID 31586073]; HJURP (BioGRID) [PMID 31586073].
KIF14 interacts with HK2 (BioGRID) [PMID 31586073]; HLA-A (BioGRID) [PMID 31586073]; HLA-C (BioGRID) [PMID 31586073]; HLTF (BioGRID) [PMID 31586073]; HMGA1 (BioGRID) [PMID 31586073]; HMGN2 (BioGRID) [PMID 31586073]; HMGN3 (BioGRID) [PMID 31586073]; HMGN4 (BioGRID) [PMID 31586073]; HNRNPA0 (BioGRID) [PMID 31586073]; HNRNPA1 (BioGRID) [PMID 31586073]; HNRNPA1L2 (IntAct/BioGRID) [PMID 26496610, 31586073]; HNRNPA2B1 (BioGRID) [PMID 31586073]; HNRNPA3 (BioGRID) [PMID 31586073]; HNRNPAB (BioGRID) [PMID 31586073]; HNRNPC (BioGRID) [PMID 31586073]; HNRNPCL2 (BioGRID) [PMID 31586073]; HNRNPCL3 (BioGRID) [PMID 31586073]; HNRNPD (BioGRID) [PMID 31586073]; HNRNPDL (BioGRID) [PMID 31586073]; HNRNPF (BioGRID) [PMID 31586073]; HNRNPH2 (BioGRID) [PMID 31586073]; HNRNPH3 (BioGRID) [PMID 31586073]; HNRNPK (BioGRID) [PMID 31586073]; HNRNPL (BioGRID) [PMID 31586073]; HNRNPLL (BioGRID) [PMID 31586073].
KIF14 interacts with HNRNPM (BioGRID) [PMID 31586073]; HNRNPR (BioGRID) [PMID 31586073]; HNRNPU (BioGRID) [PMID 31586073]; HNRNPUL1 (BioGRID) [PMID 31586073]; HNRNPUL2 (BioGRID) [PMID 31586073]; HOOK2 (IntAct) [PMID 34882091]; HOXA3 (BioGRID) [PMID 31586073]; HP1BP3 (BioGRID) [PMID 31586073]; HPS6 (BioGRID) [PMID 31586073]; HPSE (BioGRID) [PMID 31586073]; HSD17B10 (BioGRID) [PMID 31586073]; HSD17B4 (BioGRID) [PMID 31586073]; HSP90AB1 (BioGRID) [PMID 31586073]; HSP90AB2P (BioGRID) [PMID 31586073]; HSP90AB3P (BioGRID) [PMID 31586073]; HSP90B1 (BioGRID) [PMID 31586073]; HSP90B2P (BioGRID) [PMID 31586073]; HSPA4 (BioGRID) [PMID 31586073]; HSPA4L (BioGRID) [PMID 31586073]; HSPA7 (BioGRID) [PMID 31586073]; HSPB1 (BioGRID) [PMID 31586073]; HSPD1 (BioGRID) [PMID 31586073]; HSPH1 (BioGRID) [PMID 31586073]; HYCC1 (BioGRID) [PMID 31586073]; HYOU1 (BioGRID) [PMID 31586073].
KIF14 interacts with IARS1 (BioGRID) [PMID 31586073]; IARS2 (BioGRID) [PMID 31586073]; IBTK (BioGRID) [PMID 31586073]; IDH2 (BioGRID) [PMID 31586073]; IDH3A (BioGRID) [PMID 31586073]; IFI16 (BioGRID) [PMID 31586073]; IGF2BP1 (BioGRID) [PMID 31586073]; IGF2BP2 (BioGRID) [PMID 31586073]; IGF2BP3 (BioGRID) [PMID 31586073]; IK (BioGRID) [PMID 31586073]; IKBIP (BioGRID) [PMID 31586073]; IL23R (BioGRID) [PMID 31586073]; ILF2 (BioGRID) [PMID 31586073]; ILF3 (BioGRID) [PMID 31586073]; ILK (BioGRID) [PMID 31586073]; IMMT (BioGRID) [PMID 31586073]; IMPDH2 (BioGRID) [PMID 31586073]; INA (BioGRID) [PMID 31586073]; INCENP (BioGRID) [PMID 31586073]; INF2 (BioGRID) [PMID 31586073]; INO80 (BioGRID) [PMID 31586073]; INPP5D (BioGRID) [PMID 31586073]; INPP5K (BioGRID) [PMID 31586073]; IPO5 (BioGRID) [PMID 31586073]; IQCM (BioGRID) [PMID 31586073].
KIF14 interacts with IQGAP1 (BioGRID) [PMID 31586073]; IQGAP2 (BioGRID) [PMID 31586073]; IRS4 (BioGRID) [PMID 31586073]; ITGA10 (BioGRID) [PMID 31586073]; ITIH3 (BioGRID) [PMID 31586073]; ITIH4 (BioGRID) [PMID 31586073]; ITPR1 (BioGRID) [PMID 31586073]; ITPR2 (BioGRID) [PMID 31586073]; ITPR3 (BioGRID) [PMID 31586073]; ITPRID2 (BioGRID) [PMID 31586073]; JUNB (BioGRID) [PMID 31586073]; JUP (BioGRID) [PMID 31586073]; KANK2 (BioGRID) [PMID 31586073]; KARS1 (BioGRID) [PMID 31586073]; KATNAL2 (IntAct) [PMID 26929214]; KCNK3 (IntAct) [PMID 36012204]; KCTD10 (BioGRID) [PMID 31586073]; KDM1A (BioGRID) [PMID 34709266]; KDM5B (BioGRID) [PMID 31586073]; KEAP1 (BioGRID) [PMID 31586073]; KHDRBS1 (BioGRID) [PMID 31586073]; KHDRBS3 (BioGRID) [PMID 31586073]; KHSRP (BioGRID) [PMID 31586073]; KIAA0930 (BioGRID) [PMID 31586073]; KIAA1549 (BioGRID) [PMID 31586073].
KIF14 interacts with KIAA1671 (BioGRID) [PMID 31586073]; KIDINS220 (BioGRID) [PMID 31586073]; KIF20A (BioGRID) [PMID 31586073]; KIF22 (BioGRID) [PMID 31586073]; KIF23 (BioGRID) [PMID 31586073]; KIF2A (BioGRID) [PMID 31586073, 34079125]; KIF2C (BioGRID) [PMID 31586073]; KIF4A (BioGRID) [PMID 31586073]; KIF5B (BioGRID) [PMID 31586073]; KIFBP (IntAct/BioGRID) [PMID 26496610, 28514442, 31586073, 33961781]; KIFC3 (BioGRID) [PMID 31586073]; KIR2DL4 (BioGRID) [PMID 33961781]; KLC4 (IntAct/BioGRID) [PMID 26496610]; KLHL9 (BioGRID) [PMID 31586073]; KMT5A (BioGRID) [PMID 31586073]; KNOP1 (BioGRID) [PMID 31586073]; KNSTRN (BioGRID) [PMID 31586073]; KPNA2 (BioGRID) [PMID 31586073]; KPNB1 (BioGRID) [PMID 31586073]; KRT18 (BioGRID) [PMID 34079125]; KRT8 (BioGRID) [PMID 34079125]; L3MBTL2 (BioGRID) [PMID 31586073]; LACRT (BioGRID) [PMID 31586073]; LACTB (BioGRID) [PMID 31586073]; LAMB3 (BioGRID) [PMID 31586073].
KIF14 interacts with LAMC1 (BioGRID) [PMID 31586073]; LARP1 (BioGRID) [PMID 31586073]; LARP4 (BioGRID) [PMID 31586073]; LARP4B (BioGRID) [PMID 31586073]; LARP7 (BioGRID) [PMID 31586073]; LARS1 (BioGRID) [PMID 31586073]; LATS1 (BioGRID) [PMID 34079125]; LCA5 (IntAct/BioGRID) [PMID 26638075]; LCK (BioGRID) [PMID 31586073]; LEMD2 (BioGRID) [PMID 31586073]; LETM1 (BioGRID) [PMID 31586073]; LGALS1 (BioGRID) [PMID 31586073]; LIG3 (BioGRID) [PMID 31586073]; LIMA1 (BioGRID) [PMID 31586073]; LIMD2 (BioGRID) [PMID 31586073]; LITAF (BioGRID) [PMID 31586073]; LMNA (BioGRID) [PMID 31586073]; LMNB1 (BioGRID) [PMID 31586073]; LMNB2 (BioGRID) [PMID 31586073]; LMO7 (BioGRID) [PMID 31586073]; LNX1 (BioGRID) [PMID 29121065]; LONP1 (BioGRID) [PMID 31586073]; LOXL2 (BioGRID) [PMID 31586073]; LPIN1 (BioGRID) [PMID 31586073]; LRCH1 (BioGRID) [PMID 31586073].
KIF14 interacts with LRCH3 (BioGRID) [PMID 31586073]; LRMDA (BioGRID) [PMID 31586073]; LRPPRC (BioGRID) [PMID 31586073]; LRRFIP2 (BioGRID) [PMID 31586073]; LSM7 (BioGRID) [PMID 31586073]; LTK (BioGRID) [PMID 31586073]; LUC7L3 (BioGRID) [PMID 31586073]; LUZP1 (BioGRID) [PMID 31586073]; LYAR (BioGRID) [PMID 31586073]; LYN (BioGRID) [PMID 31586073]; LYPD3 (BioGRID) [PMID 31586073]; LZTS2 (BioGRID) [PMID 29395067]; MACF1 (BioGRID) [PMID 31586073]; MACROH2A1 (BioGRID) [PMID 31586073]; MACROH2A2 (BioGRID) [PMID 31586073]; MAGEA9 (BioGRID) [PMID 33961781]; MAGEA9B (BioGRID) [PMID 33961781]; MAGED2 (BioGRID) [PMID 31586073]; MAGOHB (BioGRID) [PMID 31586073]; MAIP1 (BioGRID) [PMID 31586073]; MAP3K7CL (BioGRID) [PMID 31586073]; MAP7 (BioGRID) [PMID 31586073]; MAP7D1 (BioGRID) [PMID 31586073]; MAP7D3 (BioGRID) [PMID 31586073]; MAPK3 (BioGRID) [PMID 31586073].
KIF14 interacts with MAPRE1 (BioGRID) [PMID 34079125]; MAPRE2 (BioGRID) [PMID 31586073]; MAPRE3 (BioGRID) [PMID 34079125]; MAT2B (BioGRID) [PMID 31586073]; MATR3 (BioGRID) [PMID 31586073]; MCM2 (BioGRID) [PMID 25963833, 31586073]; MCM3 (BioGRID) [PMID 31586073]; MCM4 (BioGRID) [PMID 31586073]; MCM5 (BioGRID) [PMID 31586073]; MCM7 (BioGRID) [PMID 31586073]; MCRIP2 (BioGRID) [PMID 31586073]; MCTP2 (BioGRID) [PMID 31586073]; MCU (BioGRID) [PMID 31586073]; MDC1 (BioGRID) [PMID 31586073]; MED4 (IntAct/BioGRID) [PMID 25281560]; MELTF (BioGRID) [PMID 31586073]; MEPCE (BioGRID) [PMID 31586073]; METAP1 (BioGRID) [PMID 31586073]; METAP2 (BioGRID) [PMID 31586073]; METTL16 (BioGRID) [PMID 31586073]; MFAP1 (BioGRID) [PMID 31586073]; MFN1 (BioGRID) [PMID 31586073]; MFN2 (BioGRID) [PMID 31586073]; MFSD14A (BioGRID) [PMID 31586073]; MGST3 (BioGRID) [PMID 31586073].
KIF14 interacts with MIB1 (BioGRID) [PMID 31462741]; MICA (BioGRID) [PMID 31586073]; MICAL2 (BioGRID) [PMID 31586073]; MICAL3 (BioGRID) [PMID 31586073]; MID1 (BioGRID) [PMID 31586073]; MIS18BP1 (BioGRID) [PMID 31586073]; MISP (BioGRID) [PMID 31586073]; MKI67 (BioGRID) [PMID 31586073]; MME (BioGRID) [PMID 31586073]; MMUT (BioGRID) [PMID 31586073]; MOV10 (BioGRID) [PMID 31586073]; MPDZ (BioGRID) [PMID 31586073, 33961781]; MPG (BioGRID) [PMID 31586073]; MPHOSPH10 (BioGRID) [PMID 31586073]; MPP7 (BioGRID) [PMID 31586073]; MPRIP (BioGRID) [PMID 31586073]; MPST (BioGRID) [PMID 31586073]; MRPL12 (BioGRID) [PMID 31586073]; MRPL13 (BioGRID) [PMID 31586073]; MRPL19 (BioGRID) [PMID 31586073]; MRPL2 (BioGRID) [PMID 31586073]; MRPL38 (BioGRID) [PMID 31586073]; MRPL4 (BioGRID) [PMID 31586073]; MRPL44 (BioGRID) [PMID 31586073]; MRPL45 (BioGRID) [PMID 31586073].
KIF14 interacts with MRPL47 (BioGRID) [PMID 31586073]; MRPL48 (BioGRID) [PMID 31586073]; MRPL50 (BioGRID) [PMID 31586073]; MRPS10 (BioGRID) [PMID 31586073]; MRPS21 (BioGRID) [PMID 31586073]; MRPS26 (BioGRID) [PMID 31586073]; MRPS27 (BioGRID) [PMID 31586073]; MRPS28 (BioGRID) [PMID 31586073]; MRPS30 (BioGRID) [PMID 31586073]; MRPS31 (BioGRID) [PMID 31586073]; MRPS34 (BioGRID) [PMID 31586073]; MRPS35 (BioGRID) [PMID 31586073]; MRRF (BioGRID) [PMID 31586073]; MRS2 (BioGRID) [PMID 31586073]; MRTO4 (BioGRID) [PMID 31586073]; MSI2 (BioGRID) [PMID 31586073]; MSN (BioGRID) [PMID 31586073]; MSRB3 (BioGRID) [PMID 31586073]; MTA1 (BioGRID) [PMID 31586073]; MTA2 (BioGRID) [PMID 31586073]; MTA3 (BioGRID) [PMID 31586073]; MTCH2 (BioGRID) [PMID 31586073]; MTCL1 (BioGRID) [PMID 31586073]; MTCL2 (BioGRID) [PMID 31586073]; MTCL3 (BioGRID) [PMID 31586073].